GO term: regulation of neuronal action potential
Species: Gallus gallus
Database: Gene Ontology annotations
Description: Any process that modulates the frequency, rate or extent of action potential creation, propagation or termination in a neuron. This typically occurs via modulation of the activity or expression of voltage-gated ion channels.
Identifier: GO:0098908
Parent terms: is a regulation of transmission of nerve impulse; is a regulation of action potential
Regulates: regulates neuronal action potential
Child terms with annotated genes: negative regulation of neuronal action potential (1)
Aspect: biological process
Evidence codes: IBA biological aspect of ancestor; IEA electronic annotation

Genes annotated directly (1):
- UNC80 (unc-80 homolog, NALCN activator): involved in, IBA

Genes annotated directly: involved in, IEA (4):
A0A8V0YXB0 FGF12 FMR1 NALCN

Further genes annotated to more specific terms (1):
NPY2R
